Presentey Anomaly
Rattus norvegicus, Rat Genome Database disease ontology annotations

Identifier: DOID:9006769
Synonyms: eosinophil peroxidase deficiency; EPXD; partial eosinophil peroxidase deficiency; Peroxidase and Phospholipid Deficiency in Eosinophils
Parent terms: is a leukocyte disease
Evidence codes: ISO sequence orthology

Genes annotated directly (1):
- Epx (eosinophil peroxidase): ISO from CTD; ISO from OMIM; ISO from ClinVar PMID:25741868
